WAY-621571
Homo sapiens, Probes & Drugs

Targets (6):
- MEN1 (menin 1): biochemical pActivity 4.85
- TGR: biochemical pActivity 4.0
- KMT2A (lysine methyltransferase 2A): biochemical pActivity 4.85
- AMPC: biochemical pActivity 4.45
- GAA (alpha glucosidase): biochemical pActivity 5.15
- MAPT (microtubule associated protein tau): biochemical pActivity 4.88
